Organism: Homo sapiens
Source: miEAA, miRTarBase mature

microRNAs (55):
hsa-miR-124-3p, hsa-miR-139-3p, hsa-miR-142-3p, hsa-miR-1587, hsa-miR-185-5p, hsa-miR-1908-5p, hsa-miR-2467-3p, hsa-miR-30c-1-3p, hsa-miR-30c-2-3p, hsa-miR-3134, hsa-miR-3173-3p, hsa-miR-3202, hsa-miR-3620-5p, hsa-miR-3652, hsa-miR-3677-3p, hsa-miR-4281, hsa-miR-431-3p, hsa-miR-432-3p, hsa-miR-4430, hsa-miR-4440, hsa-miR-4449, hsa-miR-4450, hsa-miR-4492, hsa-miR-4498, hsa-miR-450a-1-3p,
hsa-miR-4533, hsa-miR-4656, hsa-miR-4675, hsa-miR-4695-5p, hsa-miR-4706, hsa-miR-4741, hsa-miR-4746-5p, hsa-miR-4749-5p, hsa-miR-484, hsa-miR-488-3p, hsa-miR-5001-5p, hsa-miR-542-5p, hsa-miR-5681a, hsa-miR-6089, hsa-miR-635, hsa-miR-663a, hsa-miR-6716-5p, hsa-miR-6730-5p, hsa-miR-6731-5p, hsa-miR-6774-5p, hsa-miR-6787-5p, hsa-miR-6788-5p, hsa-miR-6829-5p, hsa-miR-6857-5p, hsa-miR-6871-5p,
hsa-miR-6878-5p, hsa-miR-6891-5p, hsa-miR-7150, hsa-miR-762, hsa-miR-8085

microRNA set: AKT1S1
